# carnitine O-palmitoyltransferase activity

Organism: Macaca mulatta
Source: Gene Ontology annotations
Aspect: molecular function
Evidence codes: IBA biological aspect of ancestor; IEA electronic annotation

Catalysis of the reaction: palmitoyl-CoA + L-carnitine = CoA + L-palmitoylcarnitine.

Genes annotated directly (4):
- CPT1B (carnitine palmitoyltransferase 1B): enables, IEA; IBA
- CPT1A (carnitine palmitoyltransferase 1A): enables, IEA; IBA
- CPT1C (carnitine palmitoyltransferase 1C): enables, IEA
- CPT2 (carnitine palmitoyltransferase 2): enables, IEA; IBA

Identifier: GO:0004095
Parent terms: is a carnitine O-acyltransferase activity; is a O-palmitoyltransferase activity
